Organism: Rattus norvegicus
Source: Gene Ontology annotations
Aspect: biological process
Evidence codes: ISO sequence orthology; ISS sequence or structural similarity

Genes annotated directly (4):
- Arx (aristaless related homeobox): acts upstream of or within, ISO
- Fbxo45 (F-box protein 45): acts upstream of or within, ISO
- Lhx6 (LIM homeobox 6): acts upstream of or within, ISO
- Reln (reelin): acts upstream of or within, ISO | involved in, ISS

Further genes annotated to more specific terms (3):
Fgfr1 Robo1 Slit2

GO term: cerebral cortex tangential migration
The migration of cells in the cerebral cortex in which cells move orthogonally to the direction of radial migration and do not use radial glial cell processes as substrates for migration.
Identifier: GO:0021800
Parent terms: is a cerebral cortex cell migration
Child terms with annotated genes: substrate-dependent cerebral cortex tangential migration (3)
